PRAF2
Homo sapiens, Enrichr library BioPlex 2017

Set type: proteins that physically interact with the named protein or belong to its complex
Resource: http://bioplex.hms.harvard.edu/

Genes (13):
- CSGALNACT2 (chondroitin sulfate N-acetylgalactosaminyltransferase 2)
- DLK1 (delta like non-canonical Notch ligand 1)
- DPEP1 (dipeptidase 1)
- HMOX2 (heme oxygenase 2)
- MINDY2 (MINDY lysine 48 deubiquitinase 2)
- PACC1 (proton activated chloride channel 1)
- REEP5 (receptor accessory protein 5)
- RP2 (RP2 activator of ARL3 GTPase)
- SLC7A1 (solute carrier family 7 member 1)
- TSPAN17 (tetraspanin 17)
- TSPAN5 (tetraspanin 5)
- VAC14 (VAC14 component of PIKFYVE complex)
- VPS53 (VPS53 subunit of GARP complex)
